GO term: GPI mannosyltransferase activity
Species: Drosophila melanogaster
Database: Gene Ontology annotations
Description: Catalysis of the transfer of an alpha-D-mannosyl residue from dolichol-P-mannose to GlcN-acyl-PI bearing 0-3 mannoses during formation of the GPI precursor.
Identifier: GO:0004376
Synonyms: glycolipid mannosyl transferase activity
Parent terms: is a mannosyltransferase activity
Child terms with annotated genes: dol-P-Man:Man(1)GlcN-acyl-PI alpha-1,6-mannosyltransferase activity (1); dol-P-Man:Man(2)GlcN-acyl-PI alpha-1,2-mannosyltransferase activity (1); dol-P-Man:Man(3)GlcN-acyl-PI alpha-1,2-mannosyltransferase activity (1); dol-P-Man:GlcN-acyl-PI alpha-1,4-mannosyltransferase activity (1)
Aspect: molecular function
Evidence codes: IEA electronic annotation

Genes annotated directly (2):
- PIG-M (Phosphatidylinositol glycan anchor biosynthesis class M): enables, IEA
- PIG-V (Phosphatidylinositol glycan anchor biosynthesis class V): enables, IEA

Further genes annotated to more specific terms (2):
- PIG-B (Phosphatidylinositol glycan anchor biosynthesis class B)
- PIG-Z (Phosphatidylinositol glycan anchor biosynthesis class Z)
